GO term: cellular response to UV
Species: Gallus gallus
Database: Gene Ontology annotations
Description: Any process that results in a change in state or activity of a cell (in terms of movement, secretion, enzyme production, gene expression, etc.) as a result of an ultraviolet radiation (UV light) stimulus. Ultraviolet radiation is electromagnetic radiation with a wavelength in the range of 10 to 380 nanometers.
Identifier: GO:0034644
Synonyms: cellular response to ultraviolet light stimulus; cellular response to ultraviolet radiation stimulus; cellular response to UV light stimulus; cellular response to UV radiation stimulus
Parent terms: is a response to UV; is a cellular response to light stimulus
Child terms with annotated genes: phototransduction, UV (1); UV-damage excision repair (9); cellular response to UV-A (7); cellular response to UV-B (7)
Aspect: biological process
Evidence codes: IEA electronic annotation; ISS sequence or structural similarity

Genes annotated directly (1):
- EIF2S1 (eukaryotic translation initiation factor 2 subunit alpha): involved in, IEA; ISS

Genes annotated directly: involved in, IEA (25):
A0A8V0ZGA5 AQP1 ATR BAK1 COPS9 CUL4A DDB2 DHX36 ERCC4 INO80 MAPK13 METTL3 MYC N4BP1 NEDD4 NOC2L PARP1 POLK PPP1R36 PTPRK RHBDD1 SDE2 SMPD1 TRIAP1 YY2

Further genes annotated to more specific terms (22):
AANAT, ACTR5, CERS1, CRIP1, CUL4B, DDB1, HYAL1, HYAL2, HYAL3, MAPK11, MAPK14, MC1R, MMP1, MMP2, MMP9, OPN5, POLD3, PPID, SIRT1, STK11, XPA, XPC
